Organism: Homo sapiens
Source: LncTarD

Negatively regulated targets (1):
- NEAT1 (nuclear paraspeckle assembly transcript 1): Gastric cancer, cell proliferation(+);cell invasion(+); PMID 33111649

Regulator (lncRNA or gene): miR-103a
